# MT-CO1

Organism: Homo sapiens
Source: miEAA, NPInter mature

microRNAs (14):
- hsa-miR-744-3p
- hsa-miR-361-3p
- hsa-miR-146b-5p
- hsa-miR-708-3p
- hsa-miR-193b-3p
- hsa-miR-149-3p
- hsa-miR-550a-5p
- hsa-miR-760
- hsa-miR-16-1-3p
- hsa-miR-766-3p
- hsa-miR-378a-5p
- hsa-miR-23b-3p
- hsa-miR-615-3p
- hsa-miR-186-3p
